Organism: Danio rerio
Source: FishEnrichr library Anatomy GeneRIF Predicted zscore
Set type: genes predicted for the term from their co-expression with genes already linked to it

Genes (47):
alcamb, ascl1b, cdh2, cdx4, col4a5, col4a6, crabp2a, dbx1b, dla, dld, epha4a, frem1b, frem3, gbx2, gli2a, gli2b, gpc4, greb1, her8a, hes3, hoxb1a, hoxd4a, irx7, isl2a, lama1,
lamb1a, meox1, mxtx2, neurog1, notch3, nr2e1, olig4, pitx3, pou3f2b, prdm12b, ptch2, rax, sae1, sec31a, six3b, smarca4a, smo, tfap2a, vangl2, wnt5b, yap1, znf503

Gene list: midbrain neural plate
